alpha4
Homo sapiens, Harmonizome dataset GeneRIF Biological Term Annotations

Set type: biological term
Association: gene-biological term associations from literature-supported statements describing functions of genes
Measurement: association by literature curation

Genes (62):
ABL1, ABL2, ACTN4, ADAM12, APOBEC3F, CD38, CD82, CDH1, CHRNA4, CHRNA5, CHRNA7, CHRNB2, COL4A3, COL4A4, COMT, CSPG4, DRD2, ERBB2, FN1, GABRA1, GABRA4, GABRE, GADD45B, IGBP1, ITGA1,
ITGA4, ITGA5, ITGAV, ITGB1, ITGB3, KPNA1, KPNA4, LAMA1, LAMA4, LAMA5, LAMB2, LCMT1, MAP2K7, MAPT, MIR223, PABPC1, PDCD5, PPME1, PPP2CA, PPP2R2A, PPP4C, PPP4R4, PRKCA, PRKN, PSMA4,
PSMA7, PTK2, PTPA, PXN, RAP1A, TIPRL, TNF, TNFRSF6B, TP53, UBR5, VCAM1, VWF
